microRNA set: Central nervous system embryonal tumor
Species: Homo sapiens
Database: miEAA, MNDR precursor

microRNAs (2):
hsa-mir-21, hsa-mir-134
